# inositol phosphate metabolic process

Organism: Candida albicans SC5314
Source: Gene Ontology annotations
Aspect: biological process
Evidence codes: IEA electronic annotation

The chemical reactions and pathways involving inositol phosphate, 1,2,3,4,5,6-cyclohexanehexol, with one or more phosphate groups attached.

Genes annotated directly (1):
- VIP1: acts upstream of or within, IEA

Further genes annotated to more specific terms (4):
- CAALFM_C502220CA (polyphosphatase)
- IPK1 (inositol pentakisphosphate 2-kinase)
- IPK2 (inositol polyphosphate multikinase)
- KCS1 (inositol polyphosphate kinase)

Identifier: GO:0043647
Synonyms: inositol phosphate metabolism
Parent terms: is a organophosphate metabolic process; is a polyol metabolic process
Child terms with annotated genes: inositol phosphate biosynthetic process (4); diphosphoinositol polyphosphate metabolic process (1); inositol phosphate catabolic process (1)
